Organism: Homo sapiens
Source: miEAA, NPInter mature

microRNAs (7):
- hsa-miR-217-5p
- hsa-miR-22-3p
- hsa-miR-3064-3p
- hsa-miR-3184-3p
- hsa-miR-382-5p
- hsa-miR-423-5p
- hsa-miR-6504-3p

microRNA set: CTD-2517M22.17
